GO term: one-carbon compound transport
Species: Bos taurus
Database: Gene Ontology annotations
Description: The directed movement of one-carbon compounds into, out of or within a cell, or between cells, by means of some agent such as a transporter or pore.
Identifier: GO:0019755
Synonyms: one carbon compound transport
Parent terms: is a transport
Child terms with annotated genes: carbon dioxide transport (5); urea transport (6); methylammonium transport (2)
Aspect: biological process
Evidence codes: IEA electronic annotation

Genes annotated directly (1):
- AQP8 (aquaporin 8): involved in, IEA

Further genes annotated to more specific terms (11):
- A0AAF6YHR7
- AQP3 (aquaporin 3)
- RHAG (Rh associated glycoprotein)
- RHCG (Rh family C glycoprotein)
- SLC14A2 (solute carrier family 14 member 2)
- SLC14A1 (solute carrier family 14 member 1)
- RHBG (Rh family B glycoprotein)
- AQP1 (aquaporin 1)
- UPK3A (uroplakin 3A)
- AQP9 (aquaporin 9)
- AQP7 (aquaporin 7)
